heparin proteoglycan biosynthetic process
Canis lupus familiaris, Gene Ontology annotations

The chemical reactions and pathways resulting in the formation of heparin proteoglycans, which consist of a core protein linked to a heparin glycosaminoglycan. The heparin chain is composed of the repeating disaccharide unit beta-(1,4)-N-acetyl-D-glucosamine-alpha-(1,4)-hexuronic acid, the former being either sulfated or deacetylated on its amino group as well as sulfated on one of its hydroxyl groups, and the latter being a mixture of sulfated and nonsulfated D-glucuronic and L-iduronic acids. Heparin is similar to heparan sulfate but it contains more N-sulfate and O-sulfate groups. Heparin chains are covalently linked to serine/threonine residues (O-linked) of the core protein via a tetrasaccharide linker sequence (xylose-galactose-galactose-glucuronate).

Identifier: GO:0030210
Synonyms: heparin anabolism; heparin biosynthesis; heparin formation; heparin synthesis
Parent terms: is a heparin proteoglycan metabolic process; is a protein O-linked glycosylation via xylose
Aspect: biological process
Evidence codes: IEA electronic annotation

Genes annotated directly: involved in, IEA (6):
- NDST2 (N-deacetylase and N-sulfotransferase 2)
- NDST4 (N-deacetylase and N-sulfotransferase 4)
- GLCE (glucuronic acid epimerase)
- ANGPT1 (angiopoietin 1)
- NDST3 (N-deacetylase and N-sulfotransferase 3)
- NDST1 (N-deacetylase and N-sulfotransferase 1)
